neurodevelopmental disorder with microcephaly, epilepsy, and brain atrophy
Mus musculus, Alliance of Genome Resources disease annotations

An autosomal recessive intellectual developmental disorder characterized by global developmental delay, severe intellectual disability with poor or absent speech and autistic stereotypic behaviors, microcephaly, early-onset generalized seizures, and hypotonia that has material basis in homozygous mutation in the TRAPPC6B gene on chromosome 14q21.

Identifier: DOID:0060934
Synonyms: NEDMEBA; TRAPPC6B-RELATED CONDITION; TRAPPC6B-RELATED NEURODEVELOPMENTAL DISORDER
Parent terms: is a autosomal recessive intellectual developmental disorder
Evidence codes: IEA electronic annotation

Associated genes (2):
- Trappc6b (trafficking protein particle complex 6B): implicated via orthology, IEA based on TRAPPC6B (Hsa), Trs33 (Dme)
- Trappc6a (trafficking protein particle complex 6A): implicated via orthology, IEA based on Trs33 (Dme)
